# nuclear vitamin D receptor binding

Organism: Xenopus tropicalis
Source: Gene Ontology annotations
Aspect: molecular function
Evidence codes: IBA biological aspect of ancestor

Binding to a nuclear vitamin D receptor, a nuclear receptor that mediates the action of vitamin D by binding DNA and controlling the transcription of hormone-sensitive genes.

Genes annotated directly (2):
- med1 (mediator complex subunit 1): enables, IBA
- med1l (mediator complex subunit 1 like): enables, IBA

Identifier: GO:0042809
Synonyms: VDR binding
Parent terms: is a nuclear receptor binding
